Organism: Homo sapiens
Source: Enrichr library Azimuth Cell Types 2021
Set type: marker genes of a cell type
Resource: https://azimuth.hubmapconsortium.org/

Genes (10):
- TNNT2 (troponin T2, cardiac type)
- CCDC85A (coiled-coil domain containing 85A)
- PDZRN3 (PDZ domain containing ring finger 3)
- CSGALNACT1 (chondroitin sulfate N-acetylgalactosaminyltransferase 1)
- HS3ST3B1 (heparan sulfate-glucosamine 3-sulfotransferase 3B1)
- HES1 (hes family bHLH transcription factor 1)
- RORB (RAR related orphan receptor B)
- CRH (corticotropin releasing hormone)
- DRD5 (dopamine receptor D5)
- ARHGAP15 (Rho GTPase activating protein 15)

Set: Layer 5 Glutamatergic Neuron, Intratelencephalon-Projecting 3 CL0000679
